# nutrient uptake: decreased (potassium(1+))

Organism: Nakaseomyces glabratus CBS 138
Source: Candida Genome Database phenotype annotations

Genes whose perturbation gives this phenotype (1):
- TRK1 (Trk1p): null, haploid, classical genetics PMID:27058598

Parent terms: is a nutrient uptake: decreased
